Organism: Homo sapiens
Source: Rat Genome Database disease ontology annotations
Evidence codes: EXP inferred from experiment; IDA direct assay; IEP expression pattern

Genes annotated directly (9):
- CHEK2 (checkpoint kinase 2): IEP PMID:11593395
- RB1 (RB transcriptional corepressor 1): IEP PMID:12754735
- FGF8 (fibroblast growth factor 8): IEP PMID:11764380
- POU5F1 (POU class 5 homeobox 1): IDA PMID:17549357; IEP PMID:18045648
- INHA (inhibin subunit alpha): IEP PMID:11720904
- TNFSF8 (TNF superfamily member 8): EXP from CTD PMID:9111512
- TNFRSF8 (TNF receptor superfamily member 8): EXP from CTD PMID:9111512
- AFP (alpha fetoprotein): IEP PMID:68943
- CCNA2 (cyclin A2): IEP PMID:14696091

Further genes annotated to more specific terms (27):
- ACVR1 (activin A receptor type 1)
- ARID1A (AT-rich interaction domain 1A)
- BCOR (BCL6 corepressor)
- BRAF (B-Raf proto-oncogene, serine/threonine kinase)
- BUB1B (BUB1 mitotic checkpoint serine/threonine kinase B)
- CDKN2A (cyclin dependent kinase inhibitor 2A)
- CTNNB1 (catenin beta 1)
- DICER1 (dicer 1, ribonuclease III)
- DMD (dystrophin)
- EP300 (EP300 lysine acetyltransferase)
- FBXW7 (F-box and WD repeat domain containing 7)
- FGFR1 (fibroblast growth factor receptor 1)
- FGFR4 (fibroblast growth factor receptor 4)
- LRP1B (LDL receptor related protein 1B)
- MAP2K1 (mitogen-activated protein kinase kinase 1)
- MYOD1 (myogenic differentiation 1)
- NF1 (neurofibromin 1)
- NOTCH1 (notch receptor 1)
- NRAS (NRAS proto-oncogene, GTPase)
- PIK3CA (phosphatidylinositol-4,5-bisphosphate 3-kinase catalytic subunit alpha)
- PTCH1 (patched 1)
- PTPN11 (protein tyrosine phosphatase non-receptor type 11)
- RRAS2 (RAS related 2)
- SETD2 (SET domain containing 2, histone lysine methyltransferase)
- SLC67A1 (solute carrier family 67 member 1)
- TP53 (tumor protein p53)
- YAP1 (Yes1 associated transcriptional regulator)

Disease: embryonal carcinoma
An embryonal cancer that is a type of germ cell tumour that is located in the ovaries or located in the testes.
Identifier: DOID:3308
Synonyms: embryonal carcinomas; primary extragonadal embryonal carcinoma
Parent terms: is a carcinoma; is a embryonal cancer
Child terms with annotated genes: embryonal rhabdomyosarcoma (27)
